microRNA set: RPS25
Species: Homo sapiens
Database: miEAA, NPInter precursor

microRNAs (3):
hsa-mir-32 hsa-mir-181d hsa-mir-181c
